Organism: Homo sapiens
Source: miEAA, miRPathDB Reactome mature

microRNAs (9):
- hsa-miR-100-5p
- hsa-miR-186-5p
- hsa-miR-324-5p
- hsa-miR-331-3p
- hsa-miR-488-3p
- hsa-miR-615-3p
- hsa-miR-653-5p
- hsa-miR-6730-5p
- hsa-miR-92a-3p

microRNA set: Autodegradation of Cdh1 by Cdh1:APC/C
